# oculopharyngeal muscular dystrophy

Organism: Rattus norvegicus
Source: Rat Genome Database disease ontology annotations
Evidence codes: ISO sequence orthology

An autosomal dominant hereditary disease that presents in late in life and is characterized by DYSPHAGIA and progressive ptosis of the eyelids. Mutations in the gene for POLY(A)-BINDING PROTEIN II have been associated with oculopharyngeal muscular dystrophy.

Genes annotated directly (2):
- Lrp12 (LDL receptor related protein 12): ISO from CTD PMID:31332380
- Pabpn1 (poly(A) binding protein, nuclear 1): ISO from CTD PMID:12823221

Further genes annotated to more specific terms (3):
- Hnrnpa2b1 (heterogeneous nuclear ribonucleoprotein A2/B1)
- Rrm2b (ribonucleotide reductase regulatory TP53 inducible subunit M2B)
- Tymp (thymidine phosphorylase)

Identifier: DOID:11719
Synonyms: oculopharyngeal dystrophy; oculopharyngeal muscular dystrophies; OPMD; progressive muscular dystrophy, oculopharyngeal type
Parent terms: is a myopathy of extraocular muscle; is a muscular dystrophy
Child terms with annotated genes: mitochondrial DNA depletion syndrome 8b (2); Oculopharyngeal Muscular Dystrophy 2 (1); Oculopharyngeal Muscular Dystrophy 1 (1)
